samuraciclib
Homo sapiens, Probes & Drugs

Targets (11):
- CDK2 (cyclin dependent kinase 2): inhibitor; biochemical pActivity 6.21
- CDK5 (cyclin dependent kinase 5): biochemical pActivity 5.03
- CDK6 (cyclin dependent kinase 6): biochemical pActivity 4.47
- CDK7 (cyclin dependent kinase 7): inhibitor; biochemical pActivity 7.4; cellular pActivity 6.21
- CCNH (cyclin H): biochemical pActivity 8.49
- CDK4 (cyclin dependent kinase 4): biochemical pActivity 4.31
- CDK9 (cyclin dependent kinase 9): inhibitor; biochemical pActivity 5.92
- CDK8 (cyclin dependent kinase 8): biochemical pActivity 5.92
- CCNE1 (cyclin E1): biochemical pActivity 7.64
- MNAT1 (MNAT1 component of CDK activating kinase): biochemical pActivity 8.49
- CDK1 (cyclin dependent kinase 1): inhibitor; biochemical pActivity 5.74
